GO term: negative regulation of cellular response to insulin stimulus
Species: Bos taurus
Database: Gene Ontology annotations
Description: Any process that stops, prevents or reduces the frequency, rate or extent of cellular response to insulin stimulus.
Identifier: GO:1900077
Synonyms: down regulation of cellular response to insulin stimulus; down-regulation of cellular response to insulin stimulus; downregulation of cellular response to insulin stimulus
Parent terms: is a negative regulation of cellular process; is a negative regulation of response to stimulus; is a regulation of cellular response to insulin stimulus
Regulates: negatively regulates cellular response to insulin stimulus
Child terms with annotated genes: negative regulation of insulin receptor signaling pathway (18)
Aspect: biological process
Evidence codes: IEA electronic annotation

Genes annotated directly (1):
- APPL2 (adaptor protein, phosphotyrosine interacting with PH domain and leucine zipper 2): involved in, IEA

Further genes annotated to more specific terms (18):
- TRIB3 (tribbles pseudokinase 3)
- GRB10 (growth factor receptor bound protein 10)
- BLVRB (biliverdin reductase B)
- UCN2 (urocortin 2)
- RPS6KB1 (ribosomal protein S6 kinase B1)
- PIP4K2C (phosphatidylinositol-5-phosphate 4-kinase type 2 gamma)
- MSTN (myostatin)
- PIP4K2A (phosphatidylinositol-5-phosphate 4-kinase type 2 alpha)
- PID1 (phosphotyrosine interaction domain containing 1)
- PIP4K2B (phosphatidylinositol-5-phosphate 4-kinase type 2 beta)
- PTPRE (protein tyrosine phosphatase receptor type E)
- GRB14 (growth factor receptor bound protein 14)
- KANK1 (KN motif and ankyrin repeat domains 1)
- PRKCB (protein kinase C beta)
- FBXW8 (F-box and WD repeat domain containing 8)
- PRKCD (protein kinase C delta)
- INPP5K (inositol polyphosphate-5-phosphatase K)
- CUL7 (cullin 7)
